Organism: Schizosaccharomyces pombe
Source: PomBase single-locus phenotype annotations

Genes whose perturbation gives this phenotype (1):
- rad8 (ATP-dependent chromatin remodeller/ubiquitin-protein ligase E3 Rad8): rad8-190 (unknown, Not assayed or wild type, Other) PMID:7254221

Phenotype: increased haploidization during cellular response to UV
A cell phenotype in which non-sporulating diploid cells become haploid, without undergoing meiosis, at a higher frequency than normal during a cellular response to ultraviolet light.
Identifier: FYPO:0005164
Synonyms: increased haploidisation during cellular response to UV; increased haploidization during cellular response to ultraviolet light; unstable diploid during cellular response to UV
Parent terms: is a increased haploidization
